# SMAD1 mouse

Organism: Mus musculus
Source: Enrichr library TRRUST Transcription Factors 2019
Set type: curated targets of a transcription factor
Resource: https://www.grnpedia.org/trrust/

Genes (24):
Bmp2 Cdkn1a Col1a1 Col2a1 Col4a1 Col4a2 Creld2 Dsg4 Hey1 Hhex Id2 Ifi204 Msx2 Nkx2-5 Id3 Ovol2 Runx1 Runx2 Spp1 Smad6 Tbx20 Tlx2 Tnfrsf11b Tnfsf11
